placenta blood vessel development
Homo sapiens, Harmonizome dataset GO Biological Process Annotations 2023

The process whose specific outcome is the progression of a blood vessel of the placenta over time, from its formation to the mature structure. (Gene Ontology, GO_0060674)

Link: http://amigo.geneontology.org/amigo/term/GO_0060674
Set type: biological process
Association: gene-biological process associations from curated gene annotations
Measurement: association by literature curation

Genes (7):
- APELA (apelin receptor early endogenous ligand)
- HEY1 (hes related family bHLH transcription factor with YRPW motif 1)
- PKD1 (polycystin 1, transient receptor potential channel interacting)
- PKD2 (polycystin 2, transient receptor potential cation channel)
- ITGB8 (integrin subunit beta 8)
- RBPJ (recombination signal binding protein for immunoglobulin kappa J region)
- HEY2 (hes related family bHLH transcription factor with YRPW motif 2)
